retinitis pigmentosa 81
Xenopus tropicalis, Alliance of Genome Resources disease annotations

A retinitis pigmentosa that has material basis in homozygous mutation in the IFT43 gene on chromosome 14q24.

Identifier: DOID:0080292
Synonyms: RP81
Parent terms: is a autosomal recessive disease; is a retinitis pigmentosa
Evidence codes: IEA electronic annotation

Associated genes (1):
- ift43 (intraflagellar transport 43): implicated via orthology, IEA based on IFT43 (Hsa)
